GO term: endosome transport via multivesicular body sorting pathway
Species: Sus scrofa
Database: Gene Ontology annotations
Description: The directed movement of substances from endosomes to lysosomes or vacuoles by a pathway in which molecules are sorted into multivesicular bodies, which then fuse with the target compartment.
Identifier: GO:0032509
Synonyms: endosome transport via MVB sorting pathway
Parent terms: is a endosomal transport; is a multivesicular body sorting pathway
Child terms with annotated genes: endosome to lysosome transport via multivesicular body sorting pathway (5); late endosome to vacuole transport via multivesicular body sorting pathway (11)
Aspect: biological process
Evidence codes: IBA biological aspect of ancestor; IEA electronic annotation

Genes annotated directly (3):
- CHMP2A (charged multivesicular body protein 2A): involved in, IBA
- CHMP2B (charged multivesicular body protein 2B): involved in, IBA
- CHMP1A (charged multivesicular body protein 1A): involved in, IBA

Genes annotated directly: involved in, IEA (5):
- RILP (Rab interacting lysosomal protein)
- VPS28 (VPS28 subunit of ESCRT-I)
- VPS36 (vacuolar protein sorting 36 homolog)
- VPS4A (vacuolar protein sorting 4 homolog A)
- VPS4B (vacuolar protein sorting 4 homolog B)

Further genes annotated to more specific terms (13):
CHMP4A CHMP4B CHMP5 CHMP6 MVB12A PTPN23 RUFY4 SNF8 STAM UBXN6 VCP VPS25 VTA1
